Organism: Rattus norvegicus
Source: Gene Ontology annotations
Aspect: biological process
Evidence codes: IEA electronic annotation; ISO sequence orthology

Genes annotated directly (2):
- Selenon (selenoprotein N): acts upstream of or within, ISO
- Vcam1 (vascular cell adhesion molecule 1): involved in, IEA; ISO

Genes annotated directly: involved in, ISO (4):
- Msn (moesin)
- Rock1 (Rho-associated coiled-coil containing protein kinase 1)
- Icam1 (intercellular adhesion molecule 1)
- Ezr (ezrin)

GO term: membrane to membrane docking
The initial attachment of a membrane to a target membrane, mediated by proteins protruding from the two membranes. Docking requires only that the membranes come close enough for the proteins to interact and adhere.
Identifier: GO:0022614
Synonyms: membrane-membrane docking
Parent terms: is a membrane docking
